Organism: Homo sapiens
Source: DisGeNET, all sources
Class: Disease or Syndrome

Score 0.3 or more (31):
- ADM (adrenomedullin)
- AGT (angiotensinogen)
- ALB (albumin)
- FAS (Fas cell surface death receptor)
- DES (desmin)
- CFD (complement factor D)
- ESR1 (estrogen receptor 1)
- CXCR3 (C-X-C motif chemokine receptor 3)
- IFNG (interferon gamma)
- IL1B (interleukin 1 beta)
- IL2 (interleukin 2)
- IL2RA (interleukin 2 receptor subunit alpha)
- IL6 (interleukin 6)
- CXCL8 (C-X-C motif chemokine ligand 8)
- IL10 (interleukin 10)
- IL18 (interleukin 18)
- JUND (JunD proto-oncogene, AP-1 transcription factor subunit)
- NGF (nerve growth factor)
- NPHS1 (NPHS1 adhesion molecule, nephrin)
- POMC (proopiomelanocortin)
- PPARG (peroxisome proliferator activated receptor gamma)
- CCL1 (C-C motif chemokine ligand 1)
- CCL2 (C-C motif chemokine ligand 2)
- CCL3 (C-C motif chemokine ligand 3)
- CCL4 (C-C motif chemokine ligand 4)
- CCL5 (C-C motif chemokine ligand 5)
- CCL7 (C-C motif chemokine ligand 7)
- TNF (tumor necrosis factor)
- WT1 (WT1 transcription factor)
- MIR100 (microRNA 100)
- MIR10B (microRNA 10b)

Disease: Bright Disease
UMLS: C1704377
